OLIG2 26023283 CHIPSEQ AINV15 MOUSE
Mus musculus (genes given as human orthologs), ChEA3, literature ChIP-seq library

Content: genes bound by the factor in one published ChIP-seq study

Putative targets (1731):
AAAS, ABCA2, ABCB6, ABCD2, ABHD10, ABL1, ABR, ABTB1, ABTB2, ACO1, ACSF3, ACSL6, ACTB, ACTG2, ACTL6A, ACTN1, ACTN4, ACTRT3, ADAM12, ADAMTS10, ADD2, ADGRA2, ADGRE5, ADGRV1, ADH7,
ADHFE1, ADI1, ADNP, ADO, ADRB1, AFDN, AGAP3, AGO1, AGRN, AGTRAP, AK3, AKAP10, AKAP13, AKAP6, AKT1, ALDH1B1, ALDH3B1, ALK, ALKBH5, ALOX5AP, ALPL, AMD1P2, AMMECR1L, ANGPT1, ANK2,
ANKK1, ANKMY1, ANKRD11, ANKRD27, ANKRD28, ANKRD50, ANKRD6, ANKS1A, ANO7, ANPEP, AP1M2, AP3M2, APBA2, APPL2, ARFGEF1, ARG1, ARHGAP28, ARHGEF10L, ARHGEF17, ARHGEF7, ARID3A, ARID3B, ARID4A, ARK2C, ARL15,
ARL2, ARL4C, ARL5B, ARL6IP5, ARMC10, ARMCX1, ARRB1, ARRDC3, ARSI, ART5, ASB13, ASB16, ASB2, ASB4, ASCL1, ASIC1, ASIC4, ASIC5, ASPH, ASXL2, ATE1, ATG16L2, ATG2A, ATOH8, ATP1A3,
ATP6V0A1, ATP6V0E2, ATP6V1E2, ATP8A1, ATP8A2, ATP9B, AZIN1, B3GALT4, B3GAT3, B3GNT2, B3GNT7, B4GALT5, BAALC, BACE2, BACH1, BAHCC1, BARD1, BARHL1, BARHL2, BAZ2B, BBC3, BBS2, BCAR1, BCAT1, BCKDK,
BCL11A, BCL11B, BCL7A, BCOR, BDNF, BFSP2, BHLHA15, BHLHE22, BICD2, BIK, BIRC2, BIRC5, BLNK, BMP1, BMP6, BMP7, BNC2, BOLA1, BORCS5, BPIFA2, BTBD17, BTBD2, BTF3L4, BTG2, BTN1A1,
CABLES1, CABP1, CACNA1A, CACNA1G, CACNA2D3, CACNB2, CACNG4, CACNG5, CADPS2, CALCA, CALD1, CALR, CAMK1D, CAMK1G, CAMK2A, CAMK2N1, CAMTA2, CAND2, CAPG, CAPN10, CAPN2, CAPN3, CARMIL1, CBFA2T2, CBLN4,
CBX2, CBX6, CCDC124, CCDC40, CCDC43, CCDC69, CCDC8, CCDC88B, CCKBR, CCN1, CCN6, CCNA2, CCND1, CCNO, CCPG1, CD160, CD24, CD248, CD6, CDA, CDC25B, CDC27, CDC42EP1, CDC42EP4, CDC42SE1,
CDC45, CDCA7L, CDCP2, CDH26, CDH6, CDHR3, CDK11B, CDK2AP1, CDK6, CDKN2C, CDON, CDV3, CEBPA, CECR2, CELF3, CELF5, CELSR2, CEMIP2, CENPU, CEP41, CERK, CERKL, CERS6, CFAP144P1, CFAP58,
CGNL1, CHD2, CHD3, CHD5, CHGB, CHN2, CHPF2, CHRNA1, CHRNA4, CHRNG, CHST11, CHST12, CHST2, CIAO3, CIB2, CILK1, CIRBP, CIT, CITED1, CKS2, CLASP2, CLASRP, CLCN3, CLCN7, CLDN23,
CLDN3, CLEC12B, CLIP1, CLN5, CLNS1A, CLPTM1L, CLRN1, CLVS1, CMA1, CMAS, CMPK1, CMTM8, CNBP, CNNM2, CNOT12, CNOT8, CNTF, COG1, COL19A1, COL1A1, COL2A1, COL4A1, COL5A2, COL6A4P1, COMMD9,
COQ2, COQ7, CORO2B, COTL1, COX4I1, COX5B, COXFA4L2, CPA2, CPA5, CPAP, CPLX3, CPNE2, CPSF4L, CPVL, CR1L, CRADD, CRB1, CRB2, CREG1, CRELD1, CRKL, CRTAM, CRTC3, CS, CSDC2,
CSDE1, CSF1, CSF2RA, CSNK1E, CSPG5, CSRP3, CTDSP1, CTDSP2, CTF1, CTSF, CUEDC1, CUL4A, CXCL2, CXCL5, CXCR4, CXXC1, CXXC4, CYB561D1, CYB5R1, CYB5R3, CYFIP1, CYP11A1, CYP1B1, CYP26B1, CYP27A1,
CYP2U1, D2HGDH, DAAM1, DAB2, DACH1, DACT3, DAP3, DBN1, DCAF5, DCLRE1C, DCN, DCTN1, DCTN6, DCX, DDX31, DDX6, DEF6, DEF8, DENND1B, DENND2B, DENND6B, DEPTOR, DGKG, DGKH, DHCR7,
DHRS3, DLC1, DLEU7, DLG5, DLGAP2, DLGAP4, DLK1, DLL1, DLL3, DLL4, DMBX1, DMRTA2, DNAAF5, DNAJB2, DNAJB8, DNAJC1, DNAJC28, DNAJC7, DNLZ, DNM3OS, DOC2A, DOCK11, DOCK4, DOK4, DOK5,
DOLPP1, DOT1L, DPF1, DPH3, DPYSL2, DPYSL5, DRC2, DRD2, DRD4, DSP, DST, DTX4, DUS3L, DUSP6, DUSP7, DUSP8, E2F1, E4F1, EBF2, EBF3, EBF4, ECH1, ECT2, EDA, EDA2R,
EDN1, EDNRB, EEF1D, EEF2, EEF2K, EFCAB10, EFCC1, EFNB2, EFNB3, EGLN3, EHD2, EIF1, EIF2B4, EIF3A, EIF4A1, EIF4E3, EIF4EBP1, EIF4ENIF1, EIF4G2, EIF5B, ELAVL3, ELAVL4, ELMO2, ELOF1, ELOVL1,
EMB, EMID1, EMILIN1, EMILIN2, EMILIN3, EML4, EN2, ENC1, ENGASE, ENTPD2, ENTPD4, ENTPD7, ENTPD8, EOMES, EPHA1, EPHA10, EPHA8, EPHB1, EPHB2, EPHB3, EPO, ERBB4, EREG, ERMN, ERRFI1,
ESD, ETV5, EVA1B, EVX1, EVX2, EXOC7, EXOSC2, EXOSC9, EXTL3, EYA2, EZH1, F11R, F3, FABP5, FAM110A, FAM110B, FAM110D, FAM131A, FAM149A, FAM151A, FAM168A, FAM170B, FAM174A, FAM181B, FAM20C,
FANCF, FASTKD5, FBLN1, FBP2, FBXL14, FBXL16, FBXL17, FBXL7, FBXO16, FBXO17, FBXW10, FEM1B, FFAR4, FGD2, FGD3, FGF10, FGF11, FGF14, FGF21, FGFR1, FGFR3, FGFRL1, FHDC1, FHIP2A, FHL2,
FHOD3, FIGNL1, FITM2, FJX1, FKBP1A, FKBPL, FLNC, FLOT1, FLRT3, FLT1, FLYWCH2, FMO2, FN1, FNDC3B, FNDC7, FOSL2, FOXA1, FOXA2, FOXB1, FOXD1, FOXD2, FOXD3, FOXK2, FOXP2, FOXP4,
FRMD4A, FRMD4B, FRMD5, FRMD6, FRMPD3, FSCN1, FSD1L, FUBP1, FUCA1, FUNDC1, FUT7, FXYD3, FYRD1, FZD5, FZD7, FZD8, FZD9, GABARAPL2, GAD1, GADD45A, GADD45G, GADD45GIP1, GAL, GAL3ST4, GALE,
GALNT9, GALR1, GALR2, GALR3, GAP43, GAPDH, GAR1, GARNL3, GAS1, GASK1A, GAST, GATA5, GBE1, GCNT2, GDAP1L1, GDPD1, GDPD3, GDPD5, GEMIN4, GFRA2, GGA3, GHRH, GIT1, GJA4, GLI2,
GLI3, GLIS2, GLP2R, GLRX, GLS, GMIP, GNAQ, GNB3, GNG2, GNG4, GPBAR1, GPCPD1, GPD2, GPLD1, GPN1, GPN3, GPR119, GPR142, GPR150, GPR155, GPR25, GPR45, GPR61, GPR62, GPRC5C,
GPRC5D, GPT2, GPX4, GRIA2, GRIK2, GRIN2B, GRK2, GRM4, GRN, GRTP1, GSDMD, GSE1, GSPT1, GSTZ1, GSX2, GTF2A1, GZF1, H1-10, H2BC27P, H3-3B, H3C11, H3C8, H4C14, H4C8, HADH,
HAS2, HDAC5, HDGF, HDHD2, HDHD5, HDLBP, HECW2, HELZ, HEPHL1, HES1, HES5, HES6, HES7, HEY2, HEYL, HGSNAT, HHIP, HIGD1A, HIPK2, HIVEP1, HIVEP2, HIVEP3, HK3, HMBOX1, HMGA2,
HMGB2, HMGN2, HNRNPA0, HNRNPF, HNRNPL, HOXA1, HOXA2, HOXA4, HOXB2, HOXB3, HOXB5, HOXC4, HPCA, HPDL, HPS4, HRG, HS3ST3B1, HS3ST6, HS6ST1, HS6ST2, HSBP1L1, HSD17B3, HSDL2, HSF1, HSP90AB1,
HSP90B1, HSPA14, HSPA2, HSPB9, HSPG2, HTR1A, HTR1D, HTR3B, HTRA1, HTRA2, HYDIN, HYI, IARS1, IBTK, ICA1L, ID1, ID2, ID3, IDH1, IER2, IFFO1, IFITM2, IFRD2, IGDCC3, IGDCC4,
IGF1, IGF2BP3, IGFBP1, IGFBP2, IGFBP3, IGFBPL1, IGSF8, IGSF9, IGSF9B, IL1R2, IL1RAP, IL36G, ILKAP, IMPACT, INA, ING1, INMT, INPP1, INPP4A, INPP5E, INSM1, INVS, IPO13, IQGAP2, IRF2BP2,
IRS1, ISCA1, ITGB8, ITPK1, ITPR3, JAG2, JAKMIP2, JAM2, JAM3, JMY, JPH3, JPH4, JUNB, JUND, KANK2, KATNAL1, KBTBD11, KBTBD13, KBTBD3, KCMF1, KCNA10, KCND1, KCNG4, KCNH3, KCNJ11,
KCNMB2, KCNN1, KCNN2, KCNS2, KCNT1, KCNV2, KCP, KCTD1, KCTD13, KCTD2, KCTD4, KCTD6, KDM2B, KDM6B, KIF14, KIF16B, KIF1B, KIF21A, KIF26A, KIF5B, KIF5C, KIRREL2, KIRREL3, KISS1R, KIZ,
KLB, KLC1, KLF10, KLF3, KLHDC10, KLHDC7A, KLHL26, KPNA2, KRT8, KRTAP11-1, KRTCAP2, L3MBTL3, LAG3, LAMA1, LAMA5, LAMB3, LAPTM4A, LARGE2, LAX1, LBX1, LCORL, LDAF1, LDB1, LDHA, LECT2,
LEKR1, LEMD1, LEO1, LETM2, LFNG, LGALS1, LGALS12, LGALS2, LHFPL5, LHX2, LHX5, LIMCH1, LIMK1, LIN28A, LINGO4, LIPT1, LLGL1, LMNB1, LMNTD1, LMTK1, LPAR6, LPGAT1, LPO, LRCH4, LRIG3,
LRP11, LRRC47, LRRC9, LRRN2, LRTM1, LRTM2, LSR, LTO1, LUZP1, LYSMD3, LZTR1, LZTS2, MAB21L2, MACF1, MACROH2A1, MAFA, MAFK, MAGI1, MALAT1, MALT1, MAMLD1, MAP1LC3B, MAP2K1, MAP2K6, MAP3K9,
MAP4K4, MAP4K5, MAPK3, MARCKS, MARK3, MARS1, MARS2, MARVELD3, MATK, MBD6, MBNL2, MBTPS2, MCF2L, MCM7, MDGA1, MDM2, ME3, MED25, MED29, MEF2D, MEGF11, MEGF8, MEIS1, MEIS2, MEIS3,
MEMO1, MEOX1, METRN, METTL2A, MEX3D, MFAP2, MFAP4, MFNG, MFSD2A, MGAM, MIAT, MIB1, MICAL2, MICALL1, MICU2, MID1, MIGA2, MINK1, MIR10A, MIR130A, MIR145, MIR148A, MIR206, MIR21, MIR215,
MIR218-2, MIR219A2, MIR338, MIR370, MIR375, MIR449C, MIR450B, MIR488, MIR499A, MIR568, MIR671, MIR7-2, MIR770, MIR9-2, MIR99B, MKRN3, MKS1, MLH3, MMD, MMP25, MMS19, MN1, MNS1, MNT, MNX1,
MOB3B, MOBP, MOG, MOXD1, MPC1, MPHOSPH9, MRC2, MRFAP1, MRGPRE, MRO, MRPL34, MRPL37, MRPL51, MRPS18B, MRPS33, MS4A5, MSI1, MSLN, MTARC2, MTFMT, MTHFD2, MTHFR, MTIF3, MTMR1, MTUS1,
MTX1, MVP, MXD3, MXI1, MYBPC3, MYC, MYCBPAP, MYCL, MYCN, MYH14, MYL2, MYL3, MYL7, MYMK, MYO1B, MYO3B, MYOC, MYT1, MYT1L, N4BP2, NAA15, NAA25, NAA35, NACA, NAP1L1,
NAPEPLD, NAT8, NBL1, NCAM1, NCCRP1, NCF2, NCOA2, NCOA3, NCOA7, NCS1, NDRG1, NDST4, NEAT1, NECTIN1, NECTIN2, NEDD4, NEDD9, NEFL, NEIL1, NEMF, NES, NEURL3, NEUROD1, NEUROD4, NEUROG1,
NEUROG2, NEXN, NFAM1, NFASC, NFE2L1, NFKBIL1, NFS1, NGFR, NHLH2, NHSL1, NIN, NIPAL3, NKAIN3, NKAIN4, NKIRAS2, NKTR, NKX2-2, NKX2-2-AS1, NKX6-2, NMUR2, NNT, NOSTRIN, NOTCH1, NOTUM, NPAS4,
NPPC, NPR2, NPS, NPTX1, NR1D2, NR1H5P, NR2E1, NR2F6, NR6A1, NRARP, NRBF2, NRIP1, NRL, NRP2, NRTN, NSG2, NSMCE4A, NSRP1, NT5C2, NT5DC2, NTAQ1, NTN1, NTN4, NTRK1, NTSR1,
NUAK1, NUAK2, NUDCD1, NUDT14, NUDT3, NUMBL, NUPR1, OASL, OCIAD1, OCIAD2, ODC1, OIP5, OIT3, OLFM2, OLFML3, OLIG2, ONECUT1, ONECUT2, ONECUT3, OSBPL2, OSGIN1, OTX1, P2RY2, P4HA1, PACSIN1,
PAICS, PAK1IP1, PAK4, PAK5, PAN3, PAPLN, PAPOLB, PARD6G, PARP16, PATE3, PATZ1, PAX6, PAX8, PAX9, PBX4, PCBD1, PCBP3, PCBP4, PCDHB16, PCED1A, PCM1, PCP4L1, PCSK5, PCYOX1L, PDCD1LG2,
PDE8A, PDIA5, PDK2, PDLIM3, PDP2, PDSS1, PDZRN4, PEF1, PEG3, PELI2, PER1, PEX10, PEX5L, PGM1, PGPEP1, PGPEP1L, PGRMC2, PHC2, PHLDB2, PHOX2B, PHYH, PHYHIP, PIAS4, PIGK, PIGN,
PIGZ, PIK3R3, PINK1, PIPOX, PITPNC1, PKD2L2, PKM, PKNOX2, PKP4, PLA2G12A, PLA2G2D, PLA2G6, PLAU, PLEKHA7, PLEKHB1, PLEKHM3, PLIN3, PLK3, PLXNA2, PLXNB2, PLXNC1, PM20D1, PMAIP1, PMP22, PMPCB,
PNMA1, PNMA8B, PNN, PNRC1, POGLUT3, POLR2E, POMT2, POU3F2, POU4F1, PPDPF, PPFIBP1, PPIA, PPL, PPM1D, PPP1R10, PPP1R13L, PPP1R14A, PPP1R37, PPP1R9A, PPP1R9B, PPP2R3A, PPP2R5A, PPP4R1L, PPP5C, PPT1,
PRAMEF12, PRDM10, PRDM12, PRDM6, PRDM8, PRICKLE1, PRKAR2A, PRKG1, PRMT8, PROX1, PRPF18, PRR5, PRRC2B, PRSS8, PRTG, PSMA5, PSMC2, PSMC3, PSMD7, PSMG3, PTBP1, PTCH1, PTCH2, PTDSS1, PTGDR2,
PTGDS, PTGR1, PTK7, PTN, PTP4A1, PTP4A3, PTPN14, PTPRF, PTPRG, PTPRS, PUF60, PUS3, PWWP2A, PXYLP1, PYGB, PYGL, QSER1, QSOX1, QTRT1, RAB11FIP4, RAB12, RAB17, RAB1A, RAB30, RAB37,
RAB44, RABAC1, RACGAP1, RAE1, RAG1, RAG2, RAI2, RALGDS, RANBP2, RAPGEF4, RAPH1, RASD1, RASSF4, RASSF7, RBM39, RBM4B, RBMS1, RBP1, RBP2, RBPJ, RCCD1, RCOR2, REEP3, REEP6, RELL1,
RERE, RERG, REV1, RFX5, RFX6, RFX7, RGMB, RGS14, RGS16, RGS5, RHBDF2, RHOBTB3, RHOT1, RILPL1, RIMBP3, RIMKLA, RIOK3, RIPK4, RIPPLY1, RIT1, RMST, RNASE12, RNASEK, RNASEL, RNF122,
RNF145, RNF181, RNF215, RNF217, RNF220, RNF44, RNH1, RNU11, ROBO3, RORC, RPL13A, RPL19, RPL8, RPLP0, RPLP1, RPRD1B, RPRM, RPS10, RPS11, RPS15, RPS19, RPS19BP1, RPS21, RPS26, RPS28,
RPS6KC1, RPS9, RRAD, RRBP1, RRP7A, RTKN, RTL5, RTN1, RTN3, RUFY3, RUNX1T1, RYR3, S100A16, SACS, SALL1, SALL3, SAP130, SAP30L, SAPCD1, SARM1, SASH1, SAT1, SATB1, SBK1, SCAMP4,
SCARB2, SCG3, SCN5A, SCRT1, SCUBE1, SCX, SDF2L1, SDHB, SDK2, SEC14L1, SEMA3B, SEMA3E, SEMA4B, SEMA6B, SEMA6D, SERF2, SERINC1, SERINC5, SERPINB8, SERPING1, SERPINH1, SESN1, SETD5, SEZ6, SF3A3,
SFRP2, SFRP5, SFXN3, SGCB, SGIP1, SGPL1, SGSM1, SH2B3, SH2D7, SH3BGRL, SH3BGRL3, SH3BP4, SHANK3, SHC2, SHISA2, SHISA3, SHISA7, SHISAL2A, SHROOM3, SIN3A, SIRT4, SKA1, SKA2, SKAP2, SKIL,
SLAIN1, SLC12A8, SLC17A5, SLC18A2, SLC18A3, SLC1A1, SLC22A15, SLC25A10, SLC25A20, SLC25A5, SLC25A51, SLC26A3, SLC26A6, SLC27A3, SLC29A1, SLC2A5, SLC31A2, SLC37A1, SLC37A3, SLC38A10, SLC38A2, SLC39A11, SLC39A6, SLC44A3, SLC45A3,
SLC46A3, SLC48A1, SLC4A2, SLC61A1, SLC66A3, SLC67A2, SLC75A1, SLC7A5, SLC9A5, SLC9A8, SLCO4A1, SLF2, SLIT3, SLMAP, SMAD5, SMAD9, SMARCA2, SMARCA4, SMARCB1, SMARCD2, SMIM11, SMNDC1, SMUG1, SNCA, SNCB,
SNHG6, SNORA65, SNORD104, SNORD15B, SNORD89, SNX15, SNX18, SNX19, SNX6, SOAT2, SOBP, SOCS3, SORCS2, SOST, SOX1, SOX14, SOX2, SOX21, SOX3, SOX9, SP8, SPAG5, SPAG9, SPARC, SPARCL1,
SPATA16, SPATA6, SPEN, SPG7, SPINK2, SPOCK2, SPON1, SPP2, SPRY4, SPSB2, SQSTM1, SREBF2, SRGAP1, SRGAP3, SRRM4, SRSF3, SRSF9, SS18, SSBP4, SST, SSTR1, ST6GALNAC5, ST7, ST8SIA2, ST8SIA5,
STAB2, STARD7, STAT2, STAT3, STIP1, STK11, STK25, STK39, STK40, STMN3, STMN4, STRN3, STX19, STXBP1, SUCLG2, SUGP2, SURF1, SURF6, SUSD2, SYNPO, SYS1, SYT13, SYT17, SYT4, SYT5,
SYT8, SYVN1, TAB1, TACC1, TACC2, TAF13, TAF6L, TAF9B, TAGLN3, TALDO1, TAMALIN, TANK, TAOK2, TARS2, TATDN2, TBC1D31, TBC1D8, TBX2, TBX4, TBX6, TCEAL9, TCERG1, TCF20, TCF7L2, TCP11,
TCP11L1, TDH, TDP1, TEAD1, TECTA, TENM4, TFAM, TFB1M, TFPI, TGFBRAP1, TGIF1, TGIF2, TGOLN2, TH, THAP1, THBS1, THG1L, THRA, THSD4, THUMPD2, THUMPD3, TIMELESS, TIMM50, TIMP3, TINAGL1,
TIPARP, TK1, TLE1, TLE2, TLE3, TLE4, TLNRD1, TLR4, TLX1, TM2D3, TMBIM1, TMC5, TMC8, TMCO5A, TMCO6, TMEFF1, TMEM107, TMEM114, TMEM121, TMEM121B, TMEM132D, TMEM132E, TMEM140, TMEM168, TMEM177,
TMEM178A, TMEM203, TMEM218, TMEM220, TMEM33, TMEM38B, TMEM40, TMEM59, TMEM70, TMEM82, TMIE, TNFAIP8, TNFRSF18, TNFRSF1A, TNFRSF9, TNFSF4, TNNT1, TNRC18, TNS2, TOB1, TONSL, TPCN1, TPCN2, TPD52L2, TPM2,
TPM3, TPPP3, TPST2, TRAF1, TRAF4, TRAK1, TRAK2, TRAPPC3, TRDMT1, TRIB1, TRIM17, TRIM27, TRIM28, TRIM35, TRIM58, TRIM62, TRIM65, TRIM67, TRIM8, TRMT10A, TRPM3, TRPM8, TSC1, TSHZ3, TSKU,
TSLP, TSPAN5, TTC34, TTC5, TTC7A, TTLL5, TTLL7, TUB, TUBB1, TUBB2A, TUBB2B, TUBB3, TUBB4A, TUBB6, TULP3, TXNIP, U2AF1, UBA6, UBAP2, UBB, UBE2E1, UBE2G1, UBE2G2, UBL5, UBN2,
UBXN10, UCHL1, UEVLD, UGGT1, UHRF1, UNC5A, UNCX, URM1, UROD, USF1, USH2A, USP12, USP21, USP37, USP38, USP46, UTP23, VAPA, VAPB, VASN, VCPIP1, VGLL3, VIM, VIT, VPREB3,
VPS41, VPS54, VWA1, VWA5A, WARS2, WASF2, WBP2NL, WBP4, WDFY4, WDR37, WDR62, WDR7, WFIKKN1, WFS1, WHRN, WNK1, WNT1, WNT10A, WNT5A, WWC1, WWC2, XKR4, XKR7, XPO6, XPR1,
YBX1, YBX2, YBX3, YPEL5, YTHDF3, ZAR1, ZBTB1, ZBTB16, ZBTB2, ZBTB34, ZBTB45, ZC3H7A, ZC3HAV1L, ZCCHC10, ZCCHC3, ZCCHC8, ZDHHC1, ZDHHC23, ZFHX2, ZFHX3, ZFHX4, ZFP2, ZFP62, ZFP91, ZFPM1,
ZKSCAN2, ZKSCAN3, ZKSCAN5, ZMYND11, ZNRF4, ZSWIM5
